Pyoderma gangrenosum
Homo sapiens, Enrichr library Rare Diseases AutoRIF Gene Lists

Set type: genes associated with a disease
Resource: https://amp.pharm.mssm.edu/geneshot/

Genes (180):
CLEC4D, ITGB3, PTPN22, CD19, LAT, C7, CAD, POLR1G, JAK3, TUB, USP15, FES, KY, CRH, IL1RN, BTC, SERPINB13, COIL, ANG, PGM1, OTC, PALM, CD2, PSTPIP2, CFP,
AMT, AGA, MTHFR, CASP1, HGF, EMD, CAPS2, ASL, AFP, SRI, NMS, MSC, TLR4, GPT, INHA, HLA-B, EED, IL4, CXCL9, CXCL10, CD207, IKBKB, CLEC4E, MVK, KRT8,
CD4, TLR1, IL15, CARD14, COPA, MESD, STAT3, ADA2, CAPS, FGFR2, MMP2, IL36A, CD55, MALL, GPI, AIM2, S100A9, MEFV, PDGFB, PSMB8, IL10, MSN, TYK2, CD163, SOCS5,
RET, NOD2, LAD1, C2, CD28, PTGER4, SLC4A3, PTPN6, FOXP3, IL5, IL16, TRAF3IP2, LUM, IKBKG, ITCH, CD40, S100A8, PTGS2, MAL, MLN, JAK1, GIP, VEGFA, CEACAM5, GAL,
TNFRSF1A, MPO, CD68, FAS, ACR, TLR2, IL18, PSTPIP1, NLRC4, JAK2, IL1B, REN, CD14, ITGAL, BTK, MMP26, STAR, BAD, VIP, CD5, MARK2, ADA, NCAM1, RAG1, BAX,
KIT, LPIN2, NLRP12, GAN, C3, ATM, TGFB1, ITGB2, CSK, NLRP3, CCR3, TIMP3, SMS, CASP3, STAT1, PRDM1, NLRP1, INTS13, NPS, CXCL8, BCR, PTH, CCR5, CIC, IL6,
PI3, ABO, CCR4, CHIA, TLNRD1, CRP, AIDA, CCR6, LARS1, CXCR3, BRAF, GHDC, HDC, PLAUR, APC, IFNG, MAK, IL13, MADCAM1, TNF, FLT3, RAN, SRC, ABCC11, HP,
NODAL, IL17C, ELANE, CXCL11, CD1A
